# Loeys-Dietz syndrome 6

Organism: Caenorhabditis elegans
Source: Alliance of Genome Resources disease annotations
Evidence codes: IEA electronic annotation

A Loeys-Dietz syndrome characterized by aortic/arterial aneurysm and dissection in association with connective tissue findings that has material basis in heterozygous mutation in the SMAD2 gene (601366) on chromosome 18q21.

Associated genes (1):
- sma-2 (Dwarfin sma-2;MH2 domain-containing protein): implicated via orthology, IEA based on SMAD2 (Hsa)

Identifier: DOID:0060964
Synonyms: LDS6
Parent terms: is a Loeys-Dietz syndrome
